Mungan syndrome
Homo sapiens, Enrichr library Rare Diseases AutoRIF ARCHS4 Predictions

Set type: genes associated with a disease
Resource: https://amp.pharm.mssm.edu/geneshot/

Genes (200):
A1CF, AADAC, ABCB4, ABCG8, ACADVL, ACSM5, ACY1, ADH1A, ADH6, AFM, AGT, AGXT, AGXT2, AKR1C4, AKR7A3, ALB, ALDH4A1, ALDOB, AMBP, ANG, ANGPTL3, ANPEP, APCS, APH1A, APOA5,
APOC1, APOC3, APOC4-APOC2, APOH, ARG1, ARHGEF16, ASGR2, ASL, ATXN2L, BAAT, BAG6, BHMT, BHMT2, BLTP2, C2, C3, C4A, C4BPA, C5, C6, C8A, C8B, CDHR2, CDHR5, CERS2,
CES2, CFB, CFHR2, CFHR5, CLUH, CPB2, CREB3L3, CYP2C18, CYP2C8, CYP2C9, CYP2D6, CYP2E1, CYP2J2, CYP4A11, CYP4F12, CYP4F2, DNM2, DPYS, EIF3B, EIF4G1, ENTPD5, EPS8L2, ESRRA, F11, F13B,
F2, F9, FETUB, FGA, FGB, FGG, FGL1, FTCD, G6PC1, GANAB, GATM, GBA3, GCN1, GJB1, GLUD1, GLYCTK, GPT, HAO1, HAO2, HGD, HNF4A, HP, HPD, HPN, HPR,
HPX, HRG, HSD17B6, INF2, INHBC, INPPL1, INTS1, ITIH1, ITIH2, ITIH3, ITIH4, KHK, KIAA2013, KNG1, LONP1, LRP5, MAT1A, MBL2, MGAT4B, MOGAT2, MOGS, MST1, MTARC2, MTND4P20, MTTP,
NAT2, NOP9, NR1H4, NR1I2, NUCB1, ORM1, ORM2, OTC, P4HB, PAH, PCK1, PCK2, PCYT2, PLA2G12B, PLCB3, PLG, POR, PPP6R1, PRAP1, PROC, PRODH2, PRRC2A, PTBP1, REEP6, RP11-400G3.5,
RP4-608O15.3, RUSF1, SAA4, SEC16B, SEC61A1, SELENOP, SEPHS2, SERPINA1, SERPINA11, SERPINA4, SERPINA7, SERPINC1, SERPIND1, SERPINF2, SHMT1, SLC10A1, SLC17A4, SLC22A1, SLC22A7, SLC23A1, SLC25A10, SLC27A2, SLC28A1, SLC38A3, SLC39A14,
SLC39A5, SLC39A7, SLC4A2, SLC5A9, SLCO1B1, SMG5, SURF4, TF, TM4SF5, TMEM176A, TMEM82, TRAF7, TRIM28, TST, UGT1A4, UGT1A9, UGT2B10, UGT2B4, UGT2B7, UPF1, VARS1, VNN1, VTN, XPNPEP2, ZDHHC5
